# mmu-miR-7077-3p

Organism: Mus musculus
Source: DIANA-TarBase v9

Targets supported by HITS-CLIP (2):
- Kif24 (kinesin family member 24)
- Smarca2 (SWI/SNF related BAF chromatin remodeling complex subunit ATPase 2)
